Organism: Homo sapiens
Source: Harmonizome dataset GO Biological Process Annotations 2015
Set type: biological process

Genes (166):
CXCL8, CYBA, LCN2, HAX1, MME, TUBA1B, NLRP12, ICAM1, SHPK, STAT1, AIM2, APOB, NFKB1, PNPT1, IL13, INPP5K, RPL13A, RIPK1, DDX41, STAT5A, IFNB1, HTRA2, PDE1B, IFNG, MT2A,
HAS2, AKT1, NPR2, IL18BP, DCSTAMP, HYAL1, GATA3, PDE2A, LEF1, AXL, CSF3, NOS2, IL17A, IL12B, IFIT2, CD58, DAPK1, KLF2, SLC26A6, BAG4, SOX9, THBS1, ADAMTS7, FER, SYNCRIP,
ASS1, CHUK, ALAD, PTGIS, MCM2, IL3RA, GSK3A, AIF1, CIB1, ADAMTS12, YBX3, SFRP1, GAS6, IL6, PML, MAPK1, MYB, COL1A1, TPR, VCAM1, EPRS1, GPER1, MT1X, CDK9, NDUFA13,
IFIT1, NFIL3, GBP2, CD86, DDIAS, HYAL2, GAPDH, IKBKB, PPARGC1A, BRCA1, GPD1, CRIPTO, ZFAND6, MRC1, IMPDH2, CCL2, AKAP6, HLA-DPA1, RBMX, CAMP, NKX6-1, NFE2L2, SELPLG, IL12RB1, CSF2RB,
AQP4, TRAF7, KEAP1, MYLK3, GBP5, CCR7, HIF1A, XCL1, APOE, NPNT, SIRT1, NKX3-1, GBP6, CSF1R, TCF7, CHI3L1, CXCR4, EDN1, MAPK9, KCNJ11, SMPD4, TREX1, SLC11A2, ALOX15, DPYSL3,
GSK3B, HSP90AB1, FASN, HYAL3, FOXF1, BDNF, IL24, ARG1, ARHGEF2, TNFRSF21, GBA1, CRHBP, NTRK2, PHB1, FGB, PYCARD, CACTIN, XBP1, DAB2IP, IFIT3, TLR3, FLT3, CCL3, ST3GAL6, SGMS1,
PID1, STING1, STAR, ACOD1, WNT5A, DAPK3, CALCA, RPL3, CYP11A1, ANKRD1, RELA, IRF1, CORO1A, HSPA5, OCSTAMP, CCL5

Gene set: cellular response to cytokine stimulus
Any process that results in a change in state or activity of a cell (in terms of movement, secretion, enzyme production, gene expression, etc.) as a result of a cytokine stimulus. (Gene Ontology, GO_0071345)
Link: http://amigo.geneontology.org/amigo/term/GO:0071345
